# negative regulation of gonadotropin secretion

Organism: Homo sapiens
Source: Gene Ontology annotations
Aspect: biological process
Evidence codes: IBA biological aspect of ancestor; IDA direct assay; IMP mutant phenotype

Any process that stops, prevents, or reduces the frequency, rate or extent of the regulated release of a gonadotropin.

Genes annotated directly (2):
- GJA1 (gap junction protein alpha 1): involved in, IMP (occurs in trophoblast) PMID:30599359
- NPVF (neuropeptide VF precursor): involved in, IDA PMID:20027225; IBA

Further genes annotated to more specific terms (5):
TACR2 INHBB INHBA INHA OPRK1

Identifier: GO:0032277
Synonyms: down regulation of gonadotropin secretion; down-regulation of gonadotropin secretion; downregulation of gonadotropin secretion; negative regulation of gonadotrophin secretion
Parent terms: is a regulation of gonadotropin secretion; is a negative regulation of hormone secretion; is a negative regulation of multicellular organismal process
Regulates: negatively regulates gonadotropin secretion
Child terms with annotated genes: negative regulation of luteinizing hormone secretion (2); negative regulation of follicle-stimulating hormone secretion (3)
